Organism: Homo sapiens
Source: MSigDB 2026.2.Hs, GO biological process

Members (27):
NPR2, GHR, CTDSPL2, POR, FGFR3, CER1, BMPR2, MEF2C, BMP4, DLX5, PHOSPHO1, TMEM119, COL3A1, ATF2, COL13A1, HOXA11, SCX, INPPL1, FOXC1, NPPC, BMPR1B, STC1, RARG, TSKU, SOX9,
TRPV4, MMP13

Gene set: GOBP_ENDOCHONDRAL_BONE_MORPHOGENESIS
endochondral bone morphogenesis
Exact source: GO:0060350
